Organism: Homo sapiens
Source: Enrichr library Rare Diseases AutoRIF ARCHS4 Predictions
Set type: genes associated with a disease
Resource: https://amp.pharm.mssm.edu/geneshot/

Genes (200):
ABCD1, ACP2, ACSL1, ALDH4A1, AMBP, AMPD3, ANAPC2, ANXA11, AP5B1, APH1A, APOBR, APOC1, APOC4-APOC2, APOH, AQP9, ARAP1, ARHGEF10L, ARHGEF11, ARHGEF2, ARRB2, ASGR2, BCL3, C1QC, C1RL, C2,
C3AR1, C4A, C5AR1, C8A, C8B, CCR1, CCR5, CD14, CD163, CD4, CD68, CEBPB, CFB, CHMP4B, CHST15, CLCN7, CPB2, CREG1, CSF1R, CTDSP1, CTSA, CTSB, CTSD, CTSZ, CXCL16,
CYP27A1, DNM2, EFHD2, EHBP1L1, EHD1, ELF4, ELL, EMILIN2, F11, F2, FBRS, FCGRT, FGL1, FOSL2, FTCD, FURIN, GAA, GAK, GNAI2, GPR84, GRAMD1A, GRINA, GRN, H6PD, HCK,
HELZ2, ICAM1, IER3, IFI30, IFNGR2, IGF2R, IKBKG, IL13RA1, ISY1-RAB43, ITGAX, ITIH1, ITIH3, ITIH4, KHNYN, LAMP1, LAPTM5, LGALS9, LILRB2, LILRB3, LILRB4, LITAF, LRP10, MAN2B1, MAP2K3, MAP3K11,
MAPKAPK2, MAT1A, MBL2, METRNL, MGAT1, MOB3C, MOGS, MVP, MYO9B, NADK, NAGLU, NCF2, NFKB2, NINJ1, NOD2, NPL, NUCB1, OGFR, ORM1, ORM2, OSCAR, PACSIN2, PAH, PARP10, PFKFB3,
PIK3R5, PILRA, PIM3, PLAUR, PLEKHM2, PLEKHO2, PLG, PNPLA6, POR, PPIF, PPP1R12C, PPP1R18, PRKCD, PROC, PSAP, RAB20, RAB35, RAB5C, RAPGEF1, RELB, RHOG, RNF19B, RP5-966M1.6, RPS6KA1, RXRA,
SBNO2, SDF4, SERPINA1, SERPINF2, SH3BP1, SIGLEC1, SIGLEC9, SIRPA, SLC15A3, SLC16A3, SLC43A2, SLC66A2, SPHK1, SPI1, SQOR, SRC, STAT6, STK40, STX11, STXBP2, SUN2, TBC1D2B, TCIRG1, TFE3, TGFB1,
TGOLN2, THEMIS2, TICAM1, TLN1, TLR2, TMBIM1, TMEM127, TMEM259, TNFAIP2, TNFRSF14, TNFRSF1A, TNFRSF1B, TNIP1, TOM1, TPP1, TRIM25, TYMP, UNC93B1, USF2, VASP, WDR81, ZC3H12A, ZDHHC5, ZNF710, ZYX

Gene list: Chondrocalcinosis 1
